Organism: Mus musculus
Source: miEAA, miRTarBase mature

microRNAs (1):
- mmu-miR-1896

microRNA set: C530008M17Rik
